# resistance to chemicals: decreased (disodium selenite)

Organism: Saccharomyces cerevisiae S288C
Source: Saccharomyces Genome Database phenotype annotations

Genes whose perturbation gives this phenotype (8):
- LTV1 (ribosome biogenesis protein LTV1): null, homozygous diploid, increased sensitivity to reactive oxygen inducting conditions in the sodium selenite treated null mu PMID:42340369
- PHO2 (Pho2p): null, classical genetics PMID:15194704
- PHO4 (phosphate-sensing transcription factor PHO4): null, classical genetics PMID:15194704
- PHO81 (Pho81p): null, classical genetics PMID:15194704
- PHO84 (phosphate transporter PHO84): null, classical genetics PMID:15194704
- PHO86 (Pho86p): null, classical genetics PMID:15194704
- RIM101 (alkaline-responsive transcriptional regulator RIM101): null, classical genetics PMID:25239548
- SPL2 (Spl2p): null, classical genetics PMID:20688911

Parent terms: is a resistance to chemicals: decreased
